Gene set: Microarry
Species: Homo sapiens
Database: Enrichr library Enrichr Users Contributed Lists 2020
Set type: gene lists contributed by users
Resource: https://maayanlab.cloud/Enrichr

Genes (226):
CDK1, TRIM25, GNA14, USP17L17, LY6E, ZNF716, ITGA11, NEDD4L, USP53, CFB, RSAD2, HMGCS1, IL6, STAT1, AK5, CXCL11, APOBEC3B, FLT4, PROM1, PARP9, GBP2, SLC15A3, ATL1, USP17L18, PSME2,
C3, USP17L24, RTP4, LRIG3, USP17L25, IDO1, USP17L26, IFITM3, CFI, TXNIP, APOL2, FBLN5, USP17L19, SERPINE2, KRTAP5-7, USP41P, CCDC59, SELENBP1, IGKV2D-28, RASGRF2, PNPT1, MCTP1, RFTN2, APOBEC3H, APOBEC3G,
GPRC5B, OASL, TMEM163, PAPPA, BDNF, SEMA3D, IFI44, ALDH1A1, IFI35, TAGLN, PTGS1, FZD3, KRTAP5-2, APOBEC3F, IFIT1B, MT1X, USP17L5, OAS3, RSPO3, OAS2, NAV3, SDC2, NR5A2, GBP3, APOBEC3D,
RGS2, VGLL3, DHX58, USP17L12, HMOX1, GFPT2, RFPL4A, PTPN22, MLKL, MME, USP17L21, LRRC8B, TNFSF13B, ZNF726, TLR3, EMCN, KRTAP5-10, USP17L15, CCND2, MX1, MX2, TSPAN7, SRPX, GIMAP4, CLDN7,
CDH6, ZNF90, MMP10, GABBR2, USP17L10, RFPL4AL1, USP17L2, INA, CXCL5, IFIH1, SOD2, CHST1, USP17L3, PARP14, SHISA3, RELN, ZNF718, PHF11, USP17L30, SKIL, DDX60, PSMB9, CASP1, SULF2, GABRE,
USP17L7, LGALS9, SECTM1, KCNAB1, UBA7, IFIT3, PDGFC, COLEC12, USP18, CD34, USP17L28, SP110, IGKV2-40, ZNF732, FGF5, ZNF708, SEMA3A, TGFB2, SAMHD1, VCAN, IFIT1, ZNF490, CCL5, SNAI2, SCARA3,
GBP1, USP17L22, FABP4, USP17L27, ITGA4, USP17L6P, DTX3L, SULF1, TLL1, CXCL10, EPSTI1, SERINC2, APOL1, OAS1, USP17L4, SERPINB2, RPL22L1, SATB1, CHRNA1, RNF213, TRIM14, STAT2, APOL6, LYVE1, USP17L8,
NOG, KRT7, USP17L13, ZNF728, CMPK2, SPECC1, LRP12, LGALS9C, ZNF117, ROR1, RFPL1, CXCL6, IFIT2, MT2A, CTSK, ZNF595, SERPIND1, LGALS9B, TMEM71, ZC3HAV1, PLSCR1, GIMAP1, IFI44L, LGALS3BP, CAP2,
BATF2, IRF6, IFITM1, LAMP3, STK32B, IL7R, ANGPTL1, NTN4, USP17L11, CD68, LXN, FILIP1, USP17L1, RFPL2, USP17L20, USP17L29, HERC6, EIF2AK2, XAF1, CYTL1, DPP4, RFPL3, IFI30, PLA1A, SYT14,
THBD
